Organism: Saccharomyces cerevisiae S288C
Source: Saccharomyces Genome Database phenotype annotations

Genes whose perturbation gives this phenotype (2):
- BAT1 (branched-chain-amino-acid transaminase BAT1): null, classical genetics, elevated temperature (37°C) PMID:8798704
- MPC1 (pyruvate transporter MPC1): null, classical genetics, growth on minimal medium requires supplementation with leucine and valine PMID:22628554

Phenotype: auxotrophy (leucine | valine)
Parent terms: is a auxotrophy
